Zfp26
Mus musculus, miEAA, NPInter mature

microRNAs (7):
mmu-miR-504-5p, mmu-miR-10b-3p, mmu-miR-196a-5p, mmu-miR-10a-3p, mmu-miR-350-3p, mmu-miR-339-3p, mmu-miR-223-3p
